Organism: Sus scrofa
Source: Gene Ontology annotations
Aspect: biological process
Evidence codes: IEA electronic annotation; ISS sequence or structural similarity

Genes annotated directly (1):
- CHGA (chromogranin A): involved in, IEA; ISS

GO term: mast cell chemotaxis
The movement of a mast cell in response to an external stimulus.
Identifier: GO:0002551
Parent terms: is a leukocyte chemotaxis; is a mast cell migration
